# positive regulation of embryonic development

Organism: Homo sapiens
Source: Harmonizome dataset GO Biological Process Annotations 2015
Set type: biological process

Any process that activates or increases the frequency, rate or extent of embryonic development. (Gene Ontology, GO_0040019)

Genes (26):
AMOT, CTNNB1, DMRT2, FOXA2, GATA3, GDNF, HES1, LHX1, NR2C2, OSR1, OSR2, OTX2, PDGFB, PLCB1, RACK1, RBM19, SCX, SHH, SIX1, SIX4, TENM4, WNT1, WNT2, WNT2B, WNT3A,
WNT4

Link: http://amigo.geneontology.org/amigo/term/GO:0040019
